Organism: Homo sapiens
Source: Human Phenotype Ontology gene annotations

Genes with this phenotype in their diseases (1):
- FLNB (filamin B): Larsen syndrome (OMIM:150250, 3/16)

Phenotype: Tapered humerus
Identifier: HP:0003883
Synonyms: Tapered long bone of upper arm
Parent terms: is a Abnormal humerus morphology
